Relations of Homo sapiens PCDHA11 in MSigDB transcription factor motif sets, through Pathway Commons

PCDHA11 has its expression controlled by CEBPA.